Organism: Drosophila melanogaster
Source: Alliance of Genome Resources disease annotations
Further genes annotated only to more specific terms: 439
Evidence codes: IEA electronic annotation

Associated genes (221):
- Acer: marker via orthology, IEA based on Ace (Rno)
- AdoR: implicated via orthology, IEA based on Adora2a (Rno)
- Akt: implicated via orthology, IEA based on Akt2 (Rno)
- Ald1: marker via orthology, IEA based on Aldoa (Rno)
- Ald2: marker via orthology, IEA based on Aldoa (Rno)
- amon: marker via orthology, IEA based on Pcsk2 (Rno)
- Ance: marker via orthology, IEA based on Ace (Rno)
- arg: marker via orthology, IEA based on Arg1 (Rno)
- Argl: marker via orthology, IEA based on Asl (Rno)
- Ass: marker via orthology, IEA based on Ass1 (Rno)
- AstC-R2: marker via orthology, IEA based on Oprm1 (Rno)
- Atg5: marker via orthology, IEA based on Atg5 (Rno)
- Atg6 (Autophagy-related 6): marker via orthology, IEA based on Becn1 (Rno)
- ATPsyndelta: marker via orthology, IEA based on Atp5f1d (Rno)
- BI-1: marker via orthology, IEA based on Tmbim6 (Rno)
- Bsg: marker via orthology, IEA based on Bsg (Rno)
- bsk: implicated via orthology, IEA based on Mapk8 (Rno)
- cact: marker via orthology, IEA based on Nfkbia (Rno)
- Calx: marker via orthology, IEA based on Slc8a1 (Rno), Slc8a2 (Rno), Slc8a3 (Rno)
- CanA-14F: implicated via orthology, IEA based on Ppp3ca (Rno)
- Cat: implicated via orthology, IEA based on Cat (Rno)
- CatB: implicated via orthology, IEA based on Cat (Rno)
- Ccn: marker via orthology, IEA based on Ccn2 (Rno)
- cd: marker via orthology, IEA based on Mpo (Rno)
- Cdc42: implicated via orthology, IEA based on Cdc42 (Rno)
- Cdk5 (Cyclin-dependent kinase 5): implicated via orthology, IEA based on Cdk5 (Rno)
- Cdk5alpha: marker via orthology, IEA based on Cdk5r1 (Rno)
- CG11155 (uncharacterized protein): implicated via orthology, IEA based on Grik2 (Rno)
- CG13473: marker via orthology, IEA based on Txn1 (Rno)
- CG1640: marker via orthology, IEA based on Gpt (Rno)
- CG17239: marker via orthology, IEA based on Prss2 (Rno)
- CG31121: marker via orthology, IEA based on Abcg2 (Rno)
- CG31954: marker via orthology, IEA based on Prss2 (Rno)
- CG32374: marker via orthology, IEA based on Klk1 (Rno)
- CG33177: marker via orthology, IEA based on Ptges (Rno)
- CG33178: marker via orthology, IEA based on Ptges (Rno)
- CG34355: marker via orthology, IEA based on Thbd (Rno)
- CG34448: marker via orthology, IEA based on Lipc (Rno)
- CG3719 (uncharacterized protein): marker via orthology, IEA based on Txn2 (Rno)
- CG41520: implicated via orthology, IEA based on ANGPT1 (Hsa)
- CG7560: implicated via orthology, IEA based on MTHFR (Hsa)
- CG7882: marker via orthology, IEA based on Slc2a1 (Rno), Slc2a3 (Rno)
- CG8299: marker via orthology, IEA based on Prss2 (Rno)
- CG8517: marker via orthology, IEA based on Txn2 (Rno)
- CG8850: marker via orthology, IEA based on Slc6a11 (Rno)
- CG8993: marker via orthology, IEA based on Txn2 (Rno)
- CG9010: marker via orthology, IEA based on Gapdh (Rno)
- cindr: marker via orthology, IEA based on Cd2ap (Rno)
- Cirl: marker via orthology, IEA based on Adgrl1 (Rno), Adgrl3 (Rno)
- clumsy: implicated via orthology, IEA based on Grik2 (Rno), Grik5 (Rno)
- CrebB: marker via orthology, IEA based on Creb1 (Rno)
- Ctns: implicated via orthology, IEA based on ERS1 (Sce)
- CtsB: marker via orthology, IEA based on Ctsb (Rno)
- CycB: marker via orthology, IEA based on Ccnb1 (Rno)
- CycD: marker via orthology, IEA based on Ccnd1 (Rno)
- CycE: marker via orthology, IEA based on Ccne1 (Rno)
- CycG: marker via orthology, IEA based on Ccng1 (Rno)
- Cyp303a1: marker via orthology, IEA based on Cyp2e1 (Rno)
- Cyp304a1: marker via orthology, IEA based on Cyp2e1 (Rno)
- Cyp305a1: marker via orthology, IEA based on Cyp2e1 (Rno)
- Cyp312a1: marker via orthology, IEA based on Cyp19a1 (Rno)
- Cyp4ad1: marker via orthology, IEA based on Cyp19a1 (Rno)
- Cyp4d1: marker via orthology, IEA based on Cyp19a1 (Rno)
- Cyp4d2: marker via orthology, IEA based on Cyp19a1 (Rno)
- Cyp4g1 (Cytochrome P450 4g1): marker via orthology, IEA based on Cyp19a1 (Rno)
- Cyp4p1: marker via orthology, IEA based on Cyp19a1 (Rno)
- Cyp9b1: implicated via orthology, IEA based on Tbxas1 (Rno)
- Cyp9b2: implicated via orthology, IEA based on Tbxas1 (Rno)
- Cyp9c1: implicated via orthology, IEA based on Tbxas1 (Rno)
- Cyp9f2: implicated via orthology, IEA based on Tbxas1 (Rno)
- Cyp9f3: implicated via orthology, IEA based on Tbxas1 (Rno)
- Cyp9h1: implicated via orthology, IEA based on Tbxas1 (Rno)
- cysu: marker via orthology, IEA based on Mpo (Rno)
- dap: marker via orthology, IEA based on Cdkn1b (Rno)
- Dark: marker via orthology, IEA based on Apaf1 (Rno)
- Dcp-1 (Death caspase-1): implicated via orthology, IEA based on Casp3 (Rno)
- Decay: marker via orthology, IEA based on Casp3 (Rno), Casp6 (Rno) | implicated via orthology, IEA based on Casp3 (Rno)
- Delta: marker via orthology, IEA based on Dll4 (Rno)
- Det (Deterin): implicated via orthology, IEA based on Birc5 (Rno)
- Dh44-R1: implicated via orthology, IEA based on Crhr2 (Rno)
- dhd: marker via orthology, IEA based on Txn1 (Rno)
- Dif: marker via orthology, IEA based on Rela (Rno)
- dl: marker via orthology, IEA based on Rela (Rno)
- Drice: implicated via orthology, IEA based on Casp3 (Rno)
- Drip: marker via orthology, IEA based on Aqp4 (Rno)
- Dsp1: marker via orthology, IEA based on Hmgb1 (Rno)
- eEF2: marker via orthology, IEA based on Eef2 (Rno)
- Eglp1: marker via orthology, IEA based on Aqp4 (Rno)
- Eglp2: marker via orthology, IEA based on Aqp4 (Rno)
- Eglp3: marker via orthology, IEA based on Aqp4 (Rno)
- Eglp4: marker via orthology, IEA based on Aqp4 (Rno)
- Eno: implicated via orthology, IEA based on Eno2 (Rno)
- Eph: implicated via orthology, IEA based on Epha2 (Rno)
- Ercc1: implicated via orthology, IEA based on Ercc1 (Rno)
- Fak: implicated via orthology, IEA based on Ptk2b (Rno) | marker via orthology, IEA based on Ptk2 (Rno)
- fra: marker via orthology, IEA based on Dcc (Rno)
- fw: marker via orthology, IEA based on Cd55 (Rno), Sele (Rno), Selp (Rno)
- Gabat: implicated via orthology, IEA based on Abat (Rno)
- Galphai: marker via orthology, IEA based on Gnai2 (Rno), Gnai3 (Rno)
- Gapdh1: marker via orthology, IEA based on Gapdh (Rno)
- Gapdh2: marker via orthology, IEA based on Gapdh (Rno)
- gbb: marker via orthology, IEA based on Bmp6 (Rno)
- Gdh (Glutamate dehydrogenase): marker via orthology, IEA based on Glud1 (Rno)
- glob1: implicated via orthology, IEA based on MB (Hsa)
- GluRIA: marker via orthology, IEA based on Gria1 (Rno)
- GluRIB: marker via orthology, IEA based on Gria1 (Rno)
- GluRIIB: implicated via orthology, IEA based on Grik2 (Rno), Grik5 (Rno)
- GluRIID: implicated via orthology, IEA based on Grik2 (Rno)
- GluRIIE: implicated via orthology, IEA based on Grik2 (Rno), Grik5 (Rno)
- Glut1: marker via orthology, IEA based on Slc2a1 (Rno), Slc2a3 (Rno)
- Gpxl: implicated via orthology, IEA based on GPX3 (Hsa)
- Grik: implicated via orthology, IEA based on Grik5 (Rno)
- Hasp (Hig-anchoring scaffold protein): marker via orthology, IEA based on Cd55 (Rno)
- Hmgcr: implicated via orthology, IEA based on Hmgcr (Rno)
- Hml (Hemolectin): marker via orthology, IEA based on Muc2 (Rno)
- Ho: implicated via orthology, IEA based on Hmox1 (Rno)
- hop: implicated via orthology, IEA based on Jak2 (Rno)
- Hsc70-1: marker via orthology, IEA based on HSPA1B (Hsa), Hspa1a (Rno)
- Hsc70-3: implicated via orthology, IEA based on Hspa5 (Rno)
- Hsc70-4: marker via orthology, IEA based on Hspa1a (Rno)
- if: implicated via orthology, IEA based on Itga2b (Rno), Itgav (Rno)
- inaC: marker via orthology, IEA based on Prkca (Rno)
- Irk1 (Inwardly rectifying potassium channel 1): implicated via orthology, IEA based on Kcnj8 (Rno)
- KaiR1D: implicated via orthology, IEA based on Grik2 (Rno)
- kay: marker via orthology, IEA based on Fos (Rno), Fosl1 (Rno), Fosl2 (Rno)
- Keap1: marker via orthology, IEA based on Keap1 (Rno)
- knk: marker via orthology, IEA based on Thbd (Rno)
- kon: marker via orthology, IEA based on Cspg4 (Rno)
- Lon: implicated via orthology, IEA based on Lonp1 (Rno)
- LpR1: marker via orthology, IEA based on Ldlr (Rno)
- LpR2: marker via orthology, IEA based on Ldlr (Rno)
- Manf (Mesencephalic astrocyte-derived neurotrophic factor): marker via orthology, IEA based on Manf (Rno)
- Mgstl: marker via orthology, IEA based on Ptges (Rno)
- Mmp2: implicated via orthology, IEA based on Mmp14 (Rno)
- mt:ATPase6: marker via orthology, IEA based on Mt-atp6 (Rno)
- mt:Cyt-b: marker via orthology, IEA based on Mt-cyb (Rno)
- mTor: implicated via orthology, IEA based on Mtor (Rno)
- mys: implicated via orthology, IEA based on Itgb3 (Rno)
- nec: marker via orthology, IEA based on Agt (Rno)
- nej: marker via orthology, IEA based on Ep300 (Rno)
- Nmdar2: marker via orthology, IEA based on Grin2a (Rno), Grin2b (Rno)
- Nos: marker via orthology, IEA based on Nos2 (Rno) | implicated via orthology, IEA based on Nos1 (Rno), Nos3 (Rno)
- Oatp33Ea: marker via orthology, IEA based on Slco1b2 (Rno)
- Oatp58Db: marker via orthology, IEA based on Slco1b2 (Rno)
- Oatp74D: marker via orthology, IEA based on Slco1b2 (Rno)
- Octbeta2R: implicated via orthology, IEA based on Adrb1 (Rno), Adrb2 (Rno)
- Octbeta3R (Octopamine beta3 receptor): implicated via orthology, IEA based on Adrb1 (Rno), Adrb2 (Rno)
- Oga (O-GlcNAcase): implicated via orthology, IEA based on Oga (Rno)
- osa: implicated via orthology, IEA based on Arid1b (Rno)
- p53: marker via orthology, IEA based on Tp53 (Rno)
- Parg: implicated via orthology, IEA based on Parg (Rno)
- Parp1: marker via orthology, IEA based on Parp1 (Rno)
- Pde11 (Phosphodiesterase 11): implicated via orthology, IEA based on Pde5a (Rno)
- PEK: implicated via orthology, IEA based on Eif2ak3 (Rno)
- phtm: marker via orthology, IEA based on Cyp2e1 (Rno)
- Pi3K21B: marker via orthology, IEA based on Pik3r1 (Rno)
- Pkc53E: marker via orthology, IEA based on Prkca (Rno)
- Pld: marker via orthology, IEA based on Pld2 (Rno)
- ple: marker via orthology, IEA based on TH (Hsa)
- Polr2A (RNA polymerase II subunit A): marker via orthology, IEA based on Polr2a (Rno)
- Pp2B-14D: implicated via orthology, IEA based on Ppp3ca (Rno)
- ppk26 (pickpocket 26): implicated via orthology, IEA based on mec-4 (Cel)
- ppk28: implicated via orthology, IEA based on mec-4 (Cel)
- PPP1R15: marker via orthology, IEA based on PPP1R15A (Hsa)
- Pten: implicated via orthology, IEA based on Pten (Rno)
- Pu: marker via orthology, IEA based on Gch1 (Rno)
- Pvr: marker via orthology, IEA based on Kdr (Rno)
- Pxd: marker via orthology, IEA based on Mpo (Rno)
- pyd: marker via orthology, IEA based on Tjp1 (Rno)
- PyK: marker via orthology, IEA based on Pklr (Rno)
- rpk: implicated via orthology, IEA based on mec-4 (Cel)
- Rrp1: marker via orthology, IEA based on Apex1 (Rno)
- ry: marker via orthology, IEA based on Xdh (Rno)
- SF1: implicated via orthology, IEA based on Sf1 (Rno)
- sima: marker via orthology, IEA based on Epas1 (Rno), Hif1a (Rno) | implicated via orthology, IEA based on Hif1a (Rno)
- sina: marker via orthology, IEA based on Siah1 (Rno)
- Slh: marker via orthology, IEA based on Scfd1 (Rno)
- Slik: marker via orthology, IEA based on Slk (Rno)
- Socs36E: marker via orthology, IEA based on Socs4 (Rno)
- Sod2: implicated via orthology, IEA based on SOD2 (Hsa) | marker via orthology, IEA based on Sod2 (Rno)
- Spn27A: marker via orthology, IEA based on Agt (Rno) | implicated via orthology, IEA based on SERPING1 (Hsa)
- Spn28B: marker via orthology, IEA based on Agt (Rno)
- Spn28Da: marker via orthology, IEA based on Agt (Rno)
- Spn28Db: marker via orthology, IEA based on Serpine2 (Rno)
- Spn28Dc: implicated via orthology, IEA based on Serpine1 (Rno)
- Spn28F: marker via orthology, IEA based on Agt (Rno)
- Spn31A: marker via orthology, IEA based on Agt (Rno)
- Spn38F: marker via orthology, IEA based on Agt (Rno)
- Spn42Da: marker via orthology, IEA based on Serpine2 (Rno)
- Spn42Dc (Serpin 42Dc): marker via orthology, IEA based on Agt (Rno)
- Spn42Dd: marker via orthology, IEA based on Agt (Rno)
- Spn43Aa: marker via orthology, IEA based on Agt (Rno)
- Spn47C: marker via orthology, IEA based on Agt (Rno)
- Spn53F: marker via orthology, IEA based on Agt (Rno)
- Spn55B: marker via orthology, IEA based on Agt (Rno)
- Spn88Ea: marker via orthology, IEA based on Agt (Rno), Serpinc1 (Rno)
- Spn88Eb: marker via orthology, IEA based on Agt (Rno), Serpinc1 (Rno)
- sr: marker via orthology, IEA based on Egr1 (Rno)
- Src42A: marker via orthology, IEA based on Src (Rno)
- ss: marker via orthology, IEA based on Ahr (Rno)
- St1: marker via orthology, IEA based on Sult1e1 (Rno)
- St2: marker via orthology, IEA based on Sult1e1 (Rno)
- Stat92E: marker via orthology, IEA based on Stat1 (Rno), Stat2 (Rno), Stat5a (Rno), Stat5b (Rno), Stat6 | implicated via orthology, IEA based on Stat1 (Rno)
- stv: marker via orthology, IEA based on Bag3 (Rno)
- sut2: marker via orthology, IEA based on Slc2a1 (Rno), Slc2a3 (Rno)
- syd: implicated via orthology, IEA based on Mapk8ip3 (Rno)
- Tehao (tehao): marker via orthology, IEA based on Tlr2 (Rno), Tlr4 (Rno) | implicated via orthology, IEA based on Tlr4 (Rno)
- TFAM: implicated via orthology, IEA based on Tfam (Rno)
- Timp: marker via orthology, IEA based on Timp3 (Rno)
- Tl: implicated via orthology, IEA based on Tlr4 (Rno) | marker via orthology, IEA based on Tlr2 (Rno), Tlr4 (Rno)
- Toll-9: marker via orthology, IEA based on Tlr2 (Rno)
- Tollo: marker via orthology, IEA based on Tlr4 (Rno)
- Traf6: marker via orthology, IEA based on Traf6 (Rno)
- Trpm: marker via orthology, IEA based on Trpm7 (Rno)
- Trx2: marker via orthology, IEA based on Txn1 (Rno)
- Trxr1: marker via orthology, IEA based on Txnrd1 (Rno), Txnrd2 (Rno)
- Trxr2: marker via orthology, IEA based on Txnrd1 (Rno), Txnrd2 (Rno)
- TrxT: marker via orthology, IEA based on Txn1 (Rno)
- Try29F (Trypsin 29F): marker via orthology, IEA based on Prss2 (Rno)
- wit: marker via orthology, IEA based on Bmpr2 (Rno)
- ZnT41F: marker via orthology, IEA based on Slc30a4 (Rno)

Disease: ischemia
A vascular disease that is characterized by a restriction in blood supply to tissues.
Identifier: DOID:326
Synonyms: ischemias
Parent terms: is a vascular disease; is a Pathologic Processes
Child terms with annotated genes: limb ischemia (11); retinal ischemia (3); brain ischemia (385); Reperfusion Injury (172); Myocardial Ischemia (312)
